Gene set: multicellular organismal iron ion homeostasis
Species: Homo sapiens
Database: Harmonizome dataset GO Biological Process Annotations 2015
Description: Any process involved in the maintenance of the distribution of iron stores within tissues and organs of a multicellular organism. (Gene Ontology, GO_0060586)
Link: http://amigo.geneontology.org/amigo/term/GO:0060586
Set type: biological process

Genes (7):
SLC40A1, SLC11A1, HYAL2, HFE, BTBD9, RHAG, SLC11A2
